phenylethylamine catabolic process
Danio rerio, Gene Ontology annotations

The chemical reactions and pathways resulting in the breakdown of phenylethylamine, an amine with pharmacological properties similar to those of amphetamine, occurs naturally as a neurotransmitter in the brain, and is present in chocolate and oil of bitter almonds.

Identifier: GO:0019607
Synonyms: phenylethylamine breakdown; phenylethylamine catabolism; phenylethylamine degradation
Parent terms: is a biogenic amine catabolic process; is a phenylethylamine metabolic process; is a primary amino compound catabolic process
Aspect: biological process
Evidence codes: IBA biological aspect of ancestor

Genes annotated directly (1):
- maoa (monoamine oxidase a): involved in, IBA
